NAF1 (Homo sapiens): relations recorded in curated interaction databases

NAF1 interacts with ABT1 (IntAct/BioGRID) [PMID 26496610]; AP3B1 (IntAct/BioGRID) [PMID 27173435]; AP3S1 (BioGRID) [PMID 35831314]; ATG16L1 (BioGRID) [PMID 30196744]; ATP5MF (IntAct/BioGRID) [PMID 26496610]; ATRX (IntAct/BioGRID) [PMID 27173435]; AURKB (IntAct/BioGRID) [PMID 32707033]; BCHE (IntAct/BioGRID) [PMID 28514442, 33961781]; BOLL (IntAct/BioGRID) [PMID 32296183]; BRD7 (BioGRID) [PMID 30940648]; BRD9 (BioGRID) [PMID 30554943]; C1orf226 (IntAct/BioGRID) [PMID 26496610]; CAMK1 (IntAct/BioGRID) [PMID 32707033]; CAMKV (IntAct/BioGRID) [PMID 28514442, 32707033]; CAMSAP3 (IntAct/BioGRID) [PMID 26496610]; CCL3 (BioGRID) [PMID 33961781]; CCNF (BioGRID) [PMID 36114006]; CHD8 (BioGRID) [PMID 35831314]; CHST5 (BioGRID) [PMID 33961781]; CREB3L3 (BioGRID) [PMID 33961781]; CSNK2A1 (IntAct/BioGRID) [PMID 22113938]; CT45A5 (BioGRID) [PMID 33961781]; CTR9 (BioGRID) [PMID 35831314]; DAB1 (IntAct/BioGRID) [PMID 25416956]; DAXX (BioGRID) [PMID 25416818].
NAF1 interacts with DAZAP2 (IntAct) [PMID 32296183]; DDX20 (IntAct/BioGRID) [PMID 27173435]; DDX23 (IntAct/BioGRID) [PMID 26496610]; DHRS2 (IntAct/BioGRID) [PMID 26496610]; DKC1 (IntAct/BioGRID) [PMID 16601202, 16618814, 19095616, 19179534, 26186194, 26344197 and 4 more]; DPF2 (IntAct/BioGRID) [PMID 26496610]; EAF1 (IntAct/BioGRID) [PMID 27173435]; EDA (IntAct/BioGRID) [PMID 26186194, 28514442, 33961781]; EFTUD2 (BioGRID) [PMID 28515276]; EIF2AK1 (IntAct/BioGRID) [PMID 27173435]; ELOA (IntAct/BioGRID) [PMID 32296183]; EPB41L1 (BioGRID) [PMID 33961781]; EPB41L3 (IntAct/BioGRID) [PMID 24366813, 33961781]; EPB41L5 (IntAct/BioGRID) [PMID 28514442, 33961781]; FAM168A (IntAct/BioGRID) [PMID 25416956, 32296183]; FAM9A (IntAct/BioGRID) [PMID 26186194, 28514442, 33961781]; FBL (BioGRID) [PMID 19095616]; FKBP1A (IntAct/BioGRID) [PMID 26496610]; FUBP1 (IntAct) [PMID 32296183]; FZR1 (BioGRID) [PMID 33306668]; GRK5 (BioGRID) [PMID 22952844]; HADHA (IntAct/BioGRID) [PMID 26496610]; HADHB (IntAct/BioGRID) [PMID 26496610]; HERPUD2 (IntAct/BioGRID) [PMID 32296183]; HPSE2 (BioGRID) [PMID 33961781].
NAF1 interacts with HTATSF1 (BioGRID) [PMID 22939629]; ICAM5 (IntAct/BioGRID) [PMID 26496610]; JMJD6 (IntAct/BioGRID) [PMID 26496610, 33961781]; KCNE3 (BioGRID) [PMID 33961781]; KEAP1 (IntAct/BioGRID) [PMID 26496610]; KPNA1 (BioGRID) [PMID 33961781]; KPNA6 (IntAct/BioGRID) [PMID 26496610]; KRTAP19-3 (IntAct/BioGRID) [PMID 32296183]; KRTAP19-7 (IntAct/BioGRID) [PMID 32296183]; KRTAP6-1 (IntAct/BioGRID) [PMID 32296183]; KRTAP6-2 (IntAct/BioGRID) [PMID 32296183]; LRRK2 (IntAct) [PMID 31046837]; MAGED1 (IntAct/BioGRID) [PMID 32296183]; MDK (IntAct/BioGRID) [PMID 28514442, 33961781]; MED31 (IntAct/BioGRID) [PMID 32296183]; MFAP1 (IntAct/BioGRID) [PMID 27173435]; MIB2 (IntAct/BioGRID) [PMID 26496610]; MPP1 (IntAct/BioGRID) [PMID 26496610]; MRPL3 (IntAct/BioGRID) [PMID 26496610]; MRPS33 (BioGRID) [PMID 35831314]; MSX2 (IntAct/BioGRID) [PMID 32296183]; MTOR (IntAct/BioGRID) [PMID 26496610]; NAA40 (BioGRID) [PMID 33916271]; NCS1 (BioGRID) [PMID 22863883]; NEK7 (IntAct/BioGRID) [PMID 32707033].
NAF1 interacts with NF2 (IntAct) [PMID 28514442]; NHP2 (IntAct/BioGRID) [PMID 19095616, 26344197, 26496610]; NOP10 (IntAct/BioGRID) [PMID 16601202, 19095616, 26496610, 33961781, 35271311]; NOP58 (BioGRID) [PMID 35831314]; NOS1AP (IntAct/BioGRID) [PMID 26496610]; NUAK2 (IntAct/BioGRID) [PMID 32707033]; OTUD4 (IntAct/BioGRID) [PMID 26496610]; PES1 (IntAct/BioGRID) [PMID 28514442, 33961781]; PHF21A (IntAct/BioGRID) [PMID 26496610]; PIP4K2A (IntAct/BioGRID) [PMID 28514442, 33961781]; PLCD3 (BioGRID) [PMID 33961781]; POLD1 (IntAct/BioGRID) [PMID 27173435]; PRNP (BioGRID) [PMID 36543142]; PTPN21 (BioGRID) [PMID 27432908]; PTTG1IP (BioGRID) [PMID 35831314]; RABL6 (IntAct/BioGRID) [PMID 26496610]; RAD51 (IntAct/BioGRID) [PMID 26496610]; RAF1 (BioGRID) [PMID 36244648]; RAMAC (IntAct/BioGRID) [PMID 32296183]; RANBP9 (IntAct/BioGRID) [PMID 26496610]; RBFOX2 (IntAct/BioGRID) [PMID 25416956]; RBM14 (IntAct/BioGRID) [PMID 27173435]; RC3H1 (BioGRID) [PMID 30209976]; RC3H2 (BioGRID) [PMID 30209976]; RIN3 (BioGRID) [PMID 32552912].
NAF1 interacts with RNPS1 (BioGRID) [PMID 35831314]; RPL10 (IntAct/BioGRID) [PMID 26496610]; RPL22 (BioGRID) [PMID 33961781]; SCARNA13 (BioGRID) [PMID 16601202]; SCARNA8 (BioGRID) [PMID 16601202]; SF3B1 (IntAct/BioGRID) [PMID 26496610]; SH3RF1 (BioGRID) [PMID 32296183]; SHQ1 (IntAct/BioGRID) [PMID 21931644, 26496610]; SMOC1 (IntAct/BioGRID) [PMID 28514442, 33961781]; SNORA74A (BioGRID) [PMID 16601202]; SNRNP70 (BioGRID) [PMID 29802200]; SNX33 (IntAct/BioGRID) [PMID 26496610, 32296183]; SNX9 (IntAct/BioGRID) [PMID 26496610]; SORBS3 (IntAct/BioGRID) [PMID 32296183]; SP110 (BioGRID) [PMID 31753913]; SPOUT1 (BioGRID) [PMID 26472758]; SS18L1 (IntAct/BioGRID) [PMID 32296183]; SULF2 (BioGRID) [PMID 33961781]; SYK (IntAct/BioGRID) [PMID 32707033]; SYT2 (BioGRID) [PMID 33961781]; TAF13 (IntAct/BioGRID) [PMID 26496610]; TAF1A (IntAct/BioGRID) [PMID 26496610]; TAF1B (IntAct/BioGRID) [PMID 26496610]; TAF1C (IntAct/BioGRID) [PMID 26496610]; TAF1D (IntAct/BioGRID) [PMID 26496610].
NAF1 interacts with TBP (IntAct/BioGRID) [PMID 26496610]; TENT5B (IntAct/BioGRID) [PMID 32296183]; TERC (IntAct) [PMID 16601202]; TLE5 (IntAct/BioGRID) [PMID 32296183]; TRIM31 (BioGRID) [PMID 34650049]; TULP3 (BioGRID) [PMID 33187986]; UBE2I (BioGRID) [PMID 32296183]; UBE2O (BioGRID) [PMID 36273042]; VANGL1 (IntAct/BioGRID) [PMID 26496610]; WDR48 (IntAct/BioGRID) [PMID 19615732]; XPO1 (BioGRID) [PMID 26673895]; YIPF4 (BioGRID) [PMID 35831314]; YWHAE (BioGRID) [PMID 16260042]; ZRANB1 (BioGRID) [PMID 35944360].